# thyroid dyshormonogenesis 4

Organism: Mus musculus
Source: Alliance of Genome Resources disease annotations
Evidence codes: IEA electronic annotation

A familial thyroid dyshormonogenesis that has material basis in homozygous or compound heterozygous mutation in IYD on chromosome 6q25.1.

Associated genes (1):
- Iyd (iodotyrosine deiodinase): implicated via orthology, IEA based on IYD (Hsa)

Identifier: DOID:0112188
Synonyms: congenital hypothyroidism due to dyshormonogenesis 4; deiodinase deficiency; genetic defect in thyroid hormonogenesis 4; iodotyrosine dehalogenase deficiency; IODOTYROSINE DEIODINATION DEFECT; IYD-related condition
Parent terms: is a autosomal recessive disease; is a familial thyroid dyshormonogenesis
